# ZNF441 (zinc finger protein 441)

Organism: Homo sapiens
Source: ChEA3, GTEx co-expression library
Content: the 300 genes whose expression follows the factor's most closely across GTEx samples

Co-expressed genes (300):
ZNF540, GPALPP1, ICA1L, ZNF461, ZNF549, DOP1A, GNPDA2, C2CD5, GPRASP1, SPIN3, COG1, PARP2, ABCA11P, ZNF25, EID2B, RRAGB, ZFP37, ZNF382, ZNF596, ZNF510, POLR3F, HNRNPA1L2, TARBP1, ZNF175, ZNF529,
TNRC6A, RFXAP, VN1R1, ZNF337, RBFOX2, USP45, TRMT11, ZRANB2, TAS2R14, EPM2AIP1, ZNF491, ZNF75A, CAPRIN2, ZNF566, ZSCAN30, NBEA, ZBED8, CPLANE1, WDR17, KMT2A, TMEM120B, ZNF594, TOP2B, POU2F1, ZIK1,
RPAP2, ZNF528, ZNF197, ZNF606, SEPTIN7P2, LIFR-AS1, ZNF418, ZNF585A, ANGEL2, ZDBF2, TNRC6C, ZFP30, OSGEP, SLC24A5, PAXIP1-DT, SLC2A11, ZC3H12B, FAM218A, MICU3, ZNF302, ZNF334, TUBGCP4, SLC25A27, RTL5, DROSHA,
ZNF660, DNM1L, ZNF532, ZBTB41, ZDHHC17, BLTP1, TOGARAM1, ZNF493, NR2C1, ZNF534, PSIP1, ZNF781, ZNF793, ZNF585B, ZNF37BP, C8orf44, UNC80, PWAR6, PHEX-AS1, USP22, TRAPPC6B, GPATCH8, ZNF484, LUC7L3, ZNF721,
STXBP5L, CIRBP, TECTA, MFSD8, VAMP4, ZNF790-AS1, ARMCX4, TCERG1, TRAPPC11, CCDC82, TAS2R4, PCLO, YTHDC2, EIF4A2, C20orf203, USP51, PRRT2, CROCCP3, SCN2A, BICD1, CLK4, RUNX1T1, MAP3K12, ZNF419, AHI1,
ZNF23, PRMT7, L3MBTL1, TTC21B, CHIC1, ZNF682, ZNF37A, GRIK2, TRDMT1, ZKSCAN8, ZSCAN26, ZNF568, TMEM161B-DT, RNPC3, RAB9B, KLHDC1, RNF146, RUFY2, CNKSR2, CEP295, ZFP14, RBM26, LIN52, IPO9, FAM66C,
SP4, ZNF439, ORC4, SLC25A14, TRPC1, ANKRD13C, KIAA0087, EML5, ASH1L, ICE1, ZFP2, ARVCF, PGBD1, ZNF620, CLASP1, MAPK8, ZNF554, GPR173, ZNF157, PAXBP1-AS1, SYNE1, LINC02449, LINC01772, ZNF30, CHM,
TNKS, VPS45, CAMK4, RIC3, PIK3C3, ANKRD26, WSCD2, MATR3, MECP2, ENO2, NICN1, ZNF251, TEF, ZNF248, GPHN, UNC79, STARD4-AS1, KPNA5, RGS17, BBS1, SEZ6, ADAM22, RMP64, AMER3, SEC24B-AS1,
CACNB4, GNB5, PCNX2, NEXMIF, NDST3, SYT4, CBX7, ILF3-DT, ZNF132, TRIM9, BDP1, CARF, GARNL3, TSC1, ZKSCAN8P1, OGA, U2SURP, SLC35F4, CAPS2, TRIM52, ZNF527, HECTD4, GOLGA8A, ZNF182, SLC26A10P,
TTC3, BBS7, POU6F1, RPRD2, CLVS2, MBD5, HERC1, PDE6C, ZNF674-AS1, FBXO16, KCNA1, SALL2, USP16, SLC10A5, SYT2, CELSR3, NRXN3, GPR158, ZFP82, TENM1, TMC2, TRAPPC13, ZNF285, SLC45A1, DGKE,
CCDC66, ZNF605, PKD1, ZNF253, ZNF727, CLASP2, ZNF354C, ZNF112, FZD3, XKR7, GPRASP2, ZNF615, ZSCAN18, ZNF519, SKOR1, KBTBD3, LRP2BP, TSPYL2, KLHL3, KCND2, MANSC4, CRTC1, KRABD5, MCM3AP-AS1, POLR3A,
ALS2, RNF112, ERCC3, VSX1, MORN1, TMEM25, GGT7, PNISR, ADGRB3, DTX3, ARMC8, PAK5, PPP1R3E, PRRC2B, TRIM3, TDRKH-AS1, ZNF483, ZNF286B, ZNF542P, TRMT9B, UPF3B, KSR2, NF1, MTMR7, MTERF4
